# distal myopathy 1

Organism: Xenopus tropicalis
Source: Alliance of Genome Resources disease annotations
Evidence codes: IEA electronic annotation

A distal myopathy that is characterized by autosomal dominant inheritance that has material basis in mutation in the MYH7 gene on chromosome 14q11.2.

Associated genes (1):
- LOC100485637 (myosin-7): implicated via orthology, IEA based on MYH7 (Hsa)

Identifier: DOID:0070197
Synonyms: distal 1 myopathies; distal myopathy type 1; Gowers disease; Laing distal myopathy; Laing early-onset distal myopathy; MPD1
Parent terms: is a autosomal dominant disease; is a distal myopathy
